paranodal junction
Homo sapiens, Harmonizome dataset GO Cellular Component Annotations 2015

A highly specialized cell-cell junction found in vertebrates, which forms between a neuron and a glial cell, and has structural similarity to Drosophila septate junctions. It flanks the node of Ranvier in myelinated nerve and electrically isolates the myelinated from unmyelinated nerve segments and physically separates the voltage-gated sodium channels at the node from the cluster of potassium channels underneath the myelin sheath. (Gene Ontology, GO_0033010)

Link: http://amigo.geneontology.org/amigo/term/GO:0033010
Set type: cellular component

Genes (4):
JAM3, MARVELD2, NFASC, SIRT2
